HMGB2 (Homo sapiens): relations recorded in curated interaction databases

HMGB2 interacts with ABCE1 (BioGRID) [PMID 35271311]; AGR2 (BioGRID) [PMID 30575818]; ANXA5 (BioGRID) [PMID 24981860]; APEX1 (HPRD) [PMID 12524539]; APP (BioGRID) [PMID 21832049]; AR (BioGRID) [PMID 9671457]; ARCN1 (IntAct/BioGRID) [PMID 29721183]; ARHGAP23 (BioGRID) [PMID 32203420]; ATXN2 (BioGRID) [PMID 35271311]; BAP1 (BioGRID) [PMID 35446349]; BCCIP (IntAct/BioGRID) [PMID 32867128]; BRD4 (BioGRID) [PMID 32416067, 35987950]; C1QBP (IntAct/BioGRID) [PMID 29721183, 31694235]; CACTIN (IntAct/BioGRID) [PMID 29721183]; CANX (BioGRID) [PMID 24981860]; CBLB (IntAct/BioGRID) [PMID 30021884]; CBX3 (BioGRID) [PMID 34079125]; CCDC86 (BioGRID) [PMID 35271311]; CD274 (BioGRID) [PMID 32941674]; CDK1 (BioGRID) [PMID 36736316]; CDK2 (IntAct/BioGRID) [PMID 21319273, 26496610, 36736316]; CDK5 (BioGRID) [PMID 36736316]; CENPA (BioGRID) [PMID 34079125]; CEP19 (IntAct/BioGRID) [PMID 26638075]; CFAP97 (IntAct/BioGRID) [PMID 26496610].
HMGB2 interacts with CFTR (IntAct) [PMID 29924966]; CHAF1A (BioGRID) [PMID 21209461]; CHN2 (BioGRID) [PMID 32203420]; CKB (BioGRID) [PMID 22863883]; COIL (BioGRID) [PMID 34079125]; COMMD1 (IntAct/BioGRID) [PMID 31694235, 32867128]; CRBN (BioGRID) [PMID 33470442]; CREBBP (BioGRID) [PMID 15005629]; CSNK1A1 (IntAct/BioGRID/HPRD) [PMID 12062430]; CSNK2B (BioGRID) [PMID 35271311]; CTNNB1 (BioGRID) [PMID 27684187]; DDX39B (BioGRID) [PMID 24981860]; DHX30 (BioGRID) [PMID 35271311]; DZIP1 (IntAct/BioGRID) [PMID 30021884]; EED (BioGRID) [PMID 24457600]; EGFR (BioGRID) [PMID 28065597]; EIF1 (IntAct/BioGRID) [PMID 29721183]; EIF1B (IntAct) [PMID 17353931]; EIF2S1 (BioGRID) [PMID 35271311]; EIF3A (BioGRID) [PMID 35271311]; EIF3CL (BioGRID) [PMID 35271311]; EIF3E (BioGRID) [PMID 35271311]; EIF3I (BioGRID) [PMID 35271311]; EIF3K (BioGRID) [PMID 35271311]; EIF3M (BioGRID) [PMID 35271311].
HMGB2 interacts with EIF5A (BioGRID) [PMID 24981860]; EIF6 (BioGRID) [PMID 24981860]; ELAVL1 (BioGRID) [PMID 19322201]; EP300 (BioGRID) [PMID 30110629]; EZH2 (BioGRID) [PMID 36517590]; FAU (BioGRID) [PMID 35271311]; FBXO7 (BioGRID) [PMID 27503909]; FGFR2 (IntAct/BioGRID) [PMID 35384245]; FLNA (IntAct/BioGRID) [PMID 26496610, 31694235]; FMO2 (BioGRID) [PMID 22242598]; FN1 (IntAct/BioGRID) [PMID 19738201]; FOXC1 (BioGRID) [PMID 34551306]; GAPDH (BioGRID) [PMID 35831314]; GGH (BioGRID) [PMID 24981860]; GNL3 (BioGRID) [PMID 35271311]; GZMA (BioGRID/HPRD) [PMID 11909973, 17008916]; GZMK (BioGRID) [PMID 17008916]; H1-10 (BioGRID) [PMID 35271311]; H2BC10 (IntAct/BioGRID) [PMID 25281560]; H2BC3 (BioGRID) [PMID 27248496]; H2BC4 (IntAct/BioGRID) [PMID 25281560]; H2BC6 (IntAct/BioGRID) [PMID 25281560]; H2BC7 (IntAct/BioGRID) [PMID 25281560]; H2BC8 (IntAct/BioGRID) [PMID 25281560]; H3-3A (IntAct/BioGRID) [PMID 29721183].
HMGB2 interacts with H3-3B (IntAct/BioGRID) [PMID 29721183]; H3C1 (IntAct/BioGRID) [PMID 29568061]; H3C10 (IntAct/BioGRID) [PMID 29568061]; H3C11 (IntAct/BioGRID) [PMID 29568061]; H3C12 (IntAct/BioGRID) [PMID 29568061]; H3C2 (IntAct/BioGRID) [PMID 29568061]; H3C3 (IntAct/BioGRID) [PMID 29568061]; H3C4 (IntAct/BioGRID) [PMID 29568061]; H3C6 (IntAct/BioGRID) [PMID 29568061]; H3C7 (IntAct/BioGRID) [PMID 29568061]; H3C8 (IntAct/BioGRID) [PMID 29568061]; H4C1 (BioGRID) [PMID 27248496]; H4C11 (BioGRID) [PMID 27248496]; H4C12 (BioGRID) [PMID 27248496]; H4C13 (BioGRID) [PMID 27248496]; H4C14 (BioGRID) [PMID 27248496]; H4C15 (BioGRID) [PMID 27248496]; H4C16 (BioGRID) [PMID 27248496]; H4C2 (BioGRID) [PMID 27248496]; H4C3 (BioGRID) [PMID 27248496]; H4C4 (BioGRID) [PMID 27248496]; H4C5 (BioGRID) [PMID 27248496]; H4C6 (BioGRID) [PMID 27248496]; H4C8 (BioGRID) [PMID 27248496]; H4C9 (BioGRID) [PMID 27248496].
HMGB2 interacts with HACD3 (IntAct/BioGRID) [PMID 29721183]; HDAC4 (BioGRID) [PMID 27684187]; HDLBP (IntAct/BioGRID) [PMID 29721183]; HEXIM1 (BioGRID) [PMID 29845934]; HMGA1 (IntAct/BioGRID) [PMID 18850631]; HMGA2 (BioGRID) [PMID 36835656]; HMGB1 (BioGRID) [PMID 12517784, 24981860, 26344197, 33961781, 35831314]; HNF4A (BIND) [PMID 14988562]; HSPA8 (BioGRID) [PMID 35831314]; HTRA4 (IntAct/BioGRID) [PMID 31470122]; KDM4D (IntAct/BioGRID) [PMID 24981860]; KIF1B (BioGRID) [PMID 35831314]; KTN1 (BioGRID) [PMID 35271311]; LARP7 (BioGRID) [PMID 29845934]; LDHB (BioGRID) [PMID 22863883]; LGALS8 (BioGRID) [PMID 34225486]; LHX4 (IntAct/BioGRID) [PMID 35140242]; LMTK3 (IntAct/BioGRID) [PMID 35384245]; LSG1 (BioGRID) [PMID 35271311]; LZTS1 (IntAct/BioGRID) [PMID 29721183]; MAP3K7 (IntAct/BioGRID) [PMID 32707033]; MAPT (IntAct) [PMID 26269332]; MIEN1 (IntAct/BioGRID) [PMID 29721183, 31694235, 32867128]; MOV10 (BioGRID) [PMID 22658674]; MYC (BioGRID) [PMID 35013218].
HMGB2 interacts with MYCN (BioGRID) [PMID 35013218]; MYL6 (IntAct/BioGRID) [PMID 31694235]; MYLK4 (IntAct/BioGRID) [PMID 32707033]; MYO18A (IntAct/BioGRID) [PMID 26496610]; MYO1C (IntAct/BioGRID) [PMID 26496610]; NAP1L1 (IntAct/BioGRID) [PMID 29721183]; NCBP3 (IntAct/BioGRID) [PMID 29721183]; NEDD4 (IntAct/BioGRID) [PMID 24981860]; NEXN (IntAct/BioGRID) [PMID 29721183]; NFKB1 (IntAct) [PMID 20195357]; NOMO3 (BioGRID) [PMID 35271311]; NOP53 (IntAct/BioGRID) [PMID 31694235, 32867128]; NR3C1 (BioGRID) [PMID 9671457]; NTRK1 (BioGRID) [PMID 25921289]; NUDT21 (BioGRID) [PMID 24981860]; NUFIP2 (BioGRID) [PMID 35271311]; NXF1 (BioGRID) [PMID 22658674]; OCRL (IntAct/BioGRID) [PMID 32203420]; ONECUT1 (BIND) [PMID 14988562]; OTOF (IntAct/BioGRID) [PMID 30021884]; OTUB1 (IntAct) [PMID 26752685]; PABPC1 (BioGRID) [PMID 35271311]; PAK4 (IntAct) [PMID 29100370]; PARP1 (BioGRID) [PMID 35271311]; PCBP1 (IntAct/BioGRID) [PMID 32867128].
HMGB2 interacts with PDIA3 (BioGRID) [PMID 24981860, 35831314]; PGD (BioGRID) [PMID 22863883]; PGR (BioGRID/HPRD) [PMID 9671457]; PHOSPHO1 (IntAct/BioGRID) [PMID 28330616]; PKNOX1 (IntAct/BioGRID) [PMID 25416956, 31515488, 32296183]; POLR1G (BioGRID) [PMID 34079125]; POU2F1 (HPRD) [PMID 7720710]; POU2F2 (BioGRID/HPRD) [PMID 7720710]; POU3F1 (HPRD) [PMID 7720710]; POU5F1 (BioGRID/HPRD) [PMID 11099378]; PPIB (BioGRID) [PMID 24981860]; PRDX3 (BioGRID) [PMID 24981860]; PRKCB (IntAct/BioGRID) [PMID 31980649]; PRKCZ (IntAct/BioGRID) [PMID 32707033]; PRKDC (HPRD) [PMID 9722660]; PRRC2A (BioGRID) [PMID 35271311]; PSMD12 (BioGRID) [PMID 27226596]; PTMS (BioGRID) [PMID 24981860]; RACK1 (BioGRID) [PMID 35271311]; RAG1 (BioGRID/HPRD) [PMID 10490593]; RIPK4 (IntAct/BioGRID) [PMID 32707033]; ROCK1 (IntAct/BioGRID) [PMID 32867128]; ROS1 (IntAct/BioGRID) [PMID 35384245]; RPL10 (BioGRID) [PMID 35271311]; RPL10A (BioGRID) [PMID 35271311].
HMGB2 interacts with RPL11 (BioGRID) [PMID 35271311]; RPL13 (BioGRID) [PMID 35271311]; RPL14 (BioGRID) [PMID 35271311]; RPL17 (BioGRID) [PMID 35271311]; RPL21 (BioGRID) [PMID 35271311]; RPL22 (BioGRID) [PMID 35271311]; RPL23A (BioGRID) [PMID 35271311]; RPL24 (BioGRID) [PMID 35271311]; RPL27 (BioGRID) [PMID 35271311]; RPL27A (BioGRID) [PMID 35271311]; RPL3 (BioGRID) [PMID 35271311]; RPL31 (BioGRID) [PMID 35271311]; RPL32 (BioGRID) [PMID 35271311]; RPL34 (BioGRID) [PMID 35271311]; RPL35 (BioGRID) [PMID 35271311]; RPL36 (BioGRID) [PMID 35271311]; RPL38 (BioGRID) [PMID 35271311]; RPL39 (BioGRID) [PMID 35271311]; RPL4 (BioGRID) [PMID 35271311]; RPL6 (BioGRID) [PMID 35271311]; RPL8 (BioGRID) [PMID 35271311]; RPLP0 (BioGRID) [PMID 35271311]; RPLP1 (BioGRID) [PMID 35271311]; RPLP2 (BioGRID) [PMID 35271311]; RPS10 (BioGRID) [PMID 35271311].
HMGB2 interacts with RPS15 (BioGRID) [PMID 35271311]; RPS15A (BioGRID) [PMID 35271311]; RPS16 (BioGRID) [PMID 35271311]; RPS18 (BioGRID) [PMID 35271311]; RPS19 (BioGRID) [PMID 35271311]; RPS2 (BioGRID) [PMID 35271311]; RPS20 (BioGRID) [PMID 35271311]; RPS21 (BioGRID) [PMID 35271311]; RPS23 (BioGRID) [PMID 35271311]; RPS25 (BioGRID) [PMID 35271311]; RPS26 (BioGRID) [PMID 35271311]; RPS27 (BioGRID) [PMID 35271311]; RPS27L (BioGRID) [PMID 35271311]; RPS28 (IntAct/BioGRID) [PMID 31694235, 35271311]; RPS3A (BioGRID) [PMID 35271311]; RPS4X (BioGRID) [PMID 35271311]; RPS6 (BioGRID) [PMID 35271311]; RPS6KA1 (BioGRID) [PMID 36736316]; RPS6KA3 (BioGRID) [PMID 36736316]; RPS6KA4 (BioGRID) [PMID 36736316]; RPS7 (BioGRID) [PMID 35271311]; RPS8 (BioGRID) [PMID 35271311]; RPSA (BioGRID) [PMID 35271311]; SAMM50 (IntAct/BioGRID) [PMID 29721183]; SCAF8 (BioGRID) [PMID 22939629].
HMGB2 interacts with SERBP1 (BioGRID) [PMID 35271311]; SET (BioGRID/HPRD) [PMID 11909973]; SH3GL3 (IntAct/BioGRID) [PMID 31980649]; SHMT2 (BioGRID) [PMID 22658674, 24981860]; SMARCB1 (IntAct) [PMID 30108113]; SNAPIN (IntAct/BioGRID) [PMID 31694235]; SP100 (BioGRID) [PMID 33961781]; SQSTM1 (BioGRID) [PMID 33545068]; SRP54 (BioGRID) [PMID 35271311]; SRP68 (BioGRID) [PMID 35271311]; SRP72 (BioGRID) [PMID 35271311]; SSR1 (BioGRID) [PMID 35271311]; SSR4 (BioGRID) [PMID 35271311]; SSRP1 (BioGRID) [PMID 26344197]; STMN1 (BioGRID) [PMID 24981860]; SUPT16H (BioGRID) [PMID 26344197]; SYNPO (IntAct/BioGRID) [PMID 26496610]; TBC1D25 (IntAct/BioGRID) [PMID 32867128]; TFAP4 (BioGRID) [PMID 19505873]; TNIP1 (BioGRID) [PMID 36898370]; TNIP2 (BioGRID) [PMID 27609421]; TP53 (HPRD) [PMID 11748232]; TRAF6 (IntAct) [PMID 17353931]; TRIM67 (BioGRID) [PMID 36215168]; TSNAX (IntAct/BioGRID) [PMID 32296183].
HMGB2 interacts with U2AF1 (IntAct/BioGRID) [PMID 31694235, 32867128]; U2AF2 (BioGRID) [PMID 26641092]; UHRF2 (IntAct/BioGRID) [PMID 31694235]; USP14 (BioGRID) [PMID 30425250]; VCAM1 (IntAct) [PMID 22623428]; WASHC1 (BioGRID) [PMID 35271311]; WDR26 (BioGRID) [PMID 35271311]; WDR5 (BioGRID) [PMID 33022573]; XPO4 (BioGRID) [PMID 35831314]; YWHAG (BioGRID) [PMID 22863883]; ZFR (IntAct/BioGRID) [PMID 32867128]; ZNF428 (IntAct/BioGRID) [PMID 29721183, 31694235, 32867128]; ZNF622 (IntAct/BioGRID) [PMID 29721183]; ZNF668 (IntAct/BioGRID) [PMID 29721183, 32867128]; ZRANB1 (BioGRID) [PMID 35944360].
HMGB2 is in a complex with GAPDH (CORUM) [PMID 12517784]; HMGB1 (CORUM) [PMID 12517784]; HSPA8 (CORUM) [PMID 12517784]; PDIA3 (CORUM) [PMID 12517784].